# Sec61 translocon complex binding

Organism: Homo sapiens
Source: Gene Ontology annotations
Aspect: molecular function
Evidence codes: IDA direct assay

Binding to a Sec61 translocon complex.

Genes annotated directly (1):
- CFTR (CF transmembrane conductance regulator): enables, IDA PMID:9792704

Identifier: GO:0106138
Parent terms: is a protein-containing complex binding
